vasoconstriction
Rattus norvegicus, Gene Ontology annotations

A decrease in the diameter of blood vessels, especially arteries, due to constriction of smooth muscle cells that line the vessels, and usually causing an increase in blood pressure.

Identifier: GO:0042310
Synonyms: negative regulation of blood vessel size
Parent terms: is a blood vessel diameter maintenance
Child terms with annotated genes: vasoconstriction of artery involved in baroreceptor response to lowering of systemic arterial blood pressure (1); norepinephrine-epinephrine vasoconstriction involved in regulation of systemic arterial blood pressure (3); angiotensin-mediated vasoconstriction involved in regulation of systemic arterial blood pressure (3); vasoconstriction of artery involved in ischemic response to lowering of systemic arterial blood pressure (1); vascular associated smooth muscle contraction (20)
Aspect: biological process
Evidence codes: IBA biological aspect of ancestor; IDA direct assay; IEA electronic annotation; IMP mutant phenotype; ISO sequence orthology; ISS sequence or structural similarity

Genes annotated directly (10):
- Agtr1a (angiotensin II receptor, type 1a): involved in, IMP PMID:20955746
- Ednrb (endothelin receptor type B): involved in, IMP PMID:14678950; IEA; IBA; ISO
- Ednra (endothelin receptor type A): acts upstream of or within, ISO | involved in, IMP PMID:14678950; IEA; IBA; ISO
- Edn2 (endothelin 2): involved in, ISO
- Ace (angiotensin I converting enzyme): involved in, IMP PMID:20204775
- Agt (angiotensinogen): involved in, IDA PMID:20955746
- Slc6a4 (solute carrier family 6 member 4): involved in, IMP PMID:14605793
- Htr2b (5-hydroxytryptamine receptor 2B): involved in, IEA; ISS; ISO
- Edn3 (endothelin 3): involved in, ISO
- Edn1 (endothelin 1): involved in, IDA PMID:19628632; IEA; ISO

Genes annotated directly: acts upstream of or within, ISO (5):
- Adora1 (adenosine A1 receptor)
- Cav1 (caveolin 1)
- Crp (C-reactive protein)
- Olr1 (oxidized low density lipoprotein receptor 1)
- Smtnl1 (smoothelin-like 1)

Genes annotated directly: involved in, IEA (4):
Htr7, Bdkrb2, Htr1d, Htr1b

Further genes annotated to more specific terms (21):
- Acta2 (actin alpha 2, smooth muscle)
- Adra1a (adrenoceptor alpha 1A)
- Adra1b (adrenoceptor alpha 1B)
- Adra1d (adrenoceptor alpha 1D)
- Bbs2 (Bardet-Biedl syndrome 2)
- Cacna1g (calcium voltage-gated channel subunit alpha1 G)
- Cd38 (CD38 molecule)
- Comp (cartilage oligomeric matrix protein)
- Drd5 (dopamine receptor D5)
- Fam3a (FAM3 metabolism regulating signaling molecule A)
- G6pd (glucose-6-phosphate dehydrogenase)
- Grip2 (glutamate receptor interacting protein 2)
- Htr2a (5-hydroxytryptamine receptor 2A)
- Manf (mesencephalic astrocyte-derived neurotrophic factor)
- Mkks (MKKS centrosomal shuttling protein)
- Myl9 (myosin light chain 9)
- Rap1gds1 (Rap1 GTPase-GDP dissociation stimulator 1)
- Rhoa (ras homolog family member A)
- Scnn1b (sodium channel epithelial 1 subunit beta)
- Slc8a1 (solute carrier family 8 member A1)
- Smpd3 (sphingomyelin phosphodiesterase 3)
